Wolman disease
Rattus norvegicus, Rat Genome Database disease ontology annotations

A lysosomal acid lipase deficiency characterized by infantile onset of rapidly progressive accumulation of cholesteryl esters and triglycerides throughout the body, resulting in hepatosplenomegaly, severe malnutrition, jaundice, vomiting, diarrhea, steatorrhea. Death usually occurs within the first year of life.

Identifier: DOID:14497
Synonyms: acid cholesteryl ester hydrolase deficiency, Wolman type; acid esterase deficiency; acid lipase deficiency; acute infantile lysosomal acid lipase deficiency; complete cholesterol ester hydrolase deficiency; complete lysosomal acid lipase deficiency
Parent terms: is a lysosomal acid lipase deficiency; is a Infant, Newborn, Diseases
Child terms with annotated genes: Wolman Disease with Hypolipoproteinemia and Acanthocytosis (1)
Evidence codes: ISO sequence orthology; ISS sequence or structural similarity

Genes annotated directly (1):
- Lipa (lipase A, lysosomal acid type): ISO from OMIM; ISO from ClinVar PMID:10562460; ISO PMID:6097111; 2 more
